Set: WT limb blood syndrome
Species: Homo sapiens
Database: Enrichr library Rare Diseases AutoRIF Gene Lists
Set type: genes associated with a disease
Resource: https://amp.pharm.mssm.edu/geneshot/

Genes (10):
- DBP (D-box binding PAR bZIP transcription factor)
- KCNJ12 (potassium inwardly rectifying channel subfamily J member 12)
- FER (FER tyrosine kinase)
- ANG (angiogenin)
- KCNJ2 (potassium inwardly rectifying channel subfamily J member 2)
- GALE (UDP-galactose-4-epimerase)
- TG (thyroglobulin)
- FST (follistatin)
- EGF (epidermal growth factor)
- KCNN4 (potassium calcium-activated channel subfamily N member 4)
